DNA-dependent protein kinase complex
Sus scrofa, Gene Ontology annotations

A protein complex that is involved in the repair of DNA double-strand breaks and, in mammals, V(D)J recombination events. It consists of the DNA-dependent protein kinase catalytic subunit (DNA-PKcs) and the DNA end-binding heterodimer Ku.

Identifier: GO:0070418
Synonyms: DNA-PK complex; DNA-PK-Ku antigen complex
Parent terms: is a nuclear protein-containing complex; is a serine/threonine protein kinase complex
Aspect: cellular component
Evidence codes: IEA electronic annotation

Genes annotated directly (5):
- PRKDC (protein kinase, DNA-activated, catalytic subunit): part of, IEA
- UVRAG (UV radiation resistance associated): colocalizes with, IEA
- XRCC5 (X-ray repair cross complementing 5): part of, IEA
- XRCC6 (X-ray repair cross complementing 6): part of, IEA
- ZBTB7A (zinc finger and BTB domain containing 7A): colocalizes with, IEA
